Organism: Mus musculus
Source: miEAA, NPInter mature

microRNAs (21):
- mmu-miR-1190
- mmu-miR-127-3p
- mmu-miR-146a-5p
- mmu-miR-146b-3p
- mmu-miR-148a-3p
- mmu-miR-154-3p
- mmu-miR-1900
- mmu-miR-19a-3p
- mmu-miR-29a-3p
- mmu-miR-29b-3p
- mmu-miR-29c-3p
- mmu-miR-302a-3p
- mmu-miR-323-3p
- mmu-miR-463-3p
- mmu-miR-486a-5p
- mmu-miR-493-3p
- mmu-miR-539-3p
- mmu-miR-669o-5p
- mmu-miR-743b-3p
- mmu-miR-872-3p
- mmu-miR-873a-5p

microRNA set: Hmgcs1
